Organism: Schizosaccharomyces pombe
Source: PomBase single-locus phenotype annotations

Genes whose perturbation gives this phenotype (1):
- bir1 (survivin Bir1): cut17-275 (amino_acid_mutation, Not assayed or wild type, Chromatin immunoprecipitation experiment) PMID:16246721

Phenotype: abolished histone H3-S10 phosphorylation at the silent mating-type locus during vegetative growth
A cellular process phenotype observed in the vegetative growth phase of the life cycle in which histone phosphorylation at the silent mating-type locus does not occur. All histone phosphorylation may be affected, or phosphorylation of specific sites on specific histones may be abolished.
Identifier: FYPO:0008159
Parent terms: is a abolished histone phosphorylation during vegetative growth
